Hypoplasia of the odontoid process
Homo sapiens, Human Phenotype Ontology gene annotations

Developmental hypoplasia of the dens of the axis.

Identifier: HP:0003311
Synonyms: Hypoplastic odontoid process; Odontoid hypoplasia; Small odontoid peg; Small odontoid process
Parent terms: is a Abnormal odontoid process morphology; is a Aplasia/Hypoplasia involving the vertebral column

Genes with this phenotype in their diseases (27):
- LONP1 (lon peptidase 1, mitochondrial): CODAS syndrome (OMIM:600373, 2/2)
- RAB33B (RAB33B, member RAS oncogene family): Smith-McCort dysplasia 2 (OMIM:615222, 1/1)
- FLNB (filamin B): spondylocarpotarsal synostosis syndrome (OMIM:272460)
- DYM (dymeclin): Dyggve-Melchior-Clausen disease (OMIM:223800, 1/2); Smith-McCort dysplasia 1 (OMIM:607326); Dyggve-Melchior-Clausen disease (ORPHA:239, occasional)
- GLB1 (galactosidase beta 1): mucopolysaccharidosis type 4B (OMIM:253010, 14/19)
- NFIX (nuclear factor I X): Marshall-Smith syndrome (OMIM:602535)
- COG4 (component of oligomeric golgi complex 4): microcephalic osteodysplastic dysplasia, Saul-Wilson type (OMIM:618150, 13/13); Microcephalic osteodysplastic dysplasia, Saul-Wilson type (ORPHA:85172, very frequent)
- GNPTAB (N-acetylglucosamine-1-phosphate transferase subunits alpha and beta): mucolipidosis type II (OMIM:252500)
- AIFM1 (apoptosis inducing factor mitochondria associated 1): spondyloepimetaphyseal dysplasia, Bieganski type (OMIM:300232)
- IDUA (alpha-L-iduronidase): Hurler syndrome (OMIM:607014)
- EIF2AK3 (eukaryotic translation initiation factor 2 alpha kinase 3): Wolcott-Rallison syndrome (OMIM:226980)
- GALNS (galactosamine (N-acetyl)-6-sulfatase): mucopolysaccharidosis type 4A (OMIM:253000)
- FN1 (fibronectin 1): spondylometaphyseal dysplasia, 'corner fracture' type (OMIM:184255)
- BGN (biglycan): X-linked spondyloepimetaphyseal dysplasia (OMIM:300106)
- ARSB (arylsulfatase B): mucopolysaccharidosis type 6 (OMIM:253200)
- COMP (cartilage oligomeric matrix protein): Pseudoachondroplasia (ORPHA:750, very rare); pseudoachondroplasia (OMIM:177170)
- RMRP (RNA component of mitochondrial RNA processing endoribonuclease): cartilage-hair hypoplasia (OMIM:250250, occasional)
- GUSB (glucuronidase beta): mucopolysaccharidosis type 7 (OMIM:253220)
- COL2A1 (collagen type II alpha 1 chain): spondylometaphyseal dysplasia, 'corner fracture' type (OMIM:184255); spondyloepimetaphyseal dysplasia, Strudwick type (OMIM:184250, 1/2); Kniest dysplasia (ORPHA:485, frequent); 1 more
- FGD1 (FYVE, RhoGEF and PH domain containing 1): Aarskog-Scott syndrome, X-linked (OMIM:305400)
- TRAPPC2 (trafficking protein particle complex subunit 2): Spondyloepiphyseal dysplasia tarda (ORPHA:93284, occasional)
- LFNG (LFNG O-fucosylpeptide 3-beta-N-acetylglucosaminyltransferase): spondylocostal dysostosis 3, autosomal recessive (OMIM:609813)
- INPPL1 (inositol polyphosphate phosphatase like 1): opsismodysplasia (OMIM:258480, 2/9)
- EXTL3 (exostosin like glycosyltransferase 3): Skeletal dysplasia-T-cell immunodeficiency-developmental delay syndrome (ORPHA:508533, frequent)
- IARS2 (isoleucyl-tRNA synthetase 2, mitochondrial): cataract-growth hormone deficiency-sensory neuropathy-sensorineural hearing loss-skeletal dysplasia syndrome (OMIM:616007, 1/3)
- DDR2 (discoidin domain receptor tyrosine kinase 2): spondyloepimetaphyseal dysplasia-short limb-abnormal calcification syndrome (OMIM:271665)
- TRPV4 (transient receptor potential cation channel subfamily V member 4): spondylometaphyseal dysplasia, Kozlowski type (OMIM:184252); Spondylometaphyseal dysplasia, Kozlowski type (ORPHA:93314, occasional); metatropic dysplasia (OMIM:156530, 1/1)
